Organism: Homo sapiens
Source: ChEA3 tissue library, breast
Content: genes co-expressed with the factor in samples of this tissue

Co-expressed genes (300):
RP11-83A24.1, AC005776.1, EVI5L, BRD4, PSMC1P9, TBC1D3E, PHB1P19, CCDC57, AC009313.2, BOD1L1, HOOK3, NKTR, LRRCC1, IQCN, PTMAP1, ANKRD36B, BAZ2B, GOLGA4, KCNH8, ANKRD26, CCDC154, FAAP100, RCN1P2, MAP2K7, ANKRD36C,
HGS, RP11-374M1.9, RP11-162G10.1, RP11-484D2.3, ZNF560, ARID4B, CCDC159, RNPC3, PHF14, NPIPB3, NDUFA9P1, SRSF11, CEP131, AGAP6, SFSWAP, RP1-85D24.2, OR7E128P, ATP13A1, DNAI3, RBM17P4, RP11-139K1.2, AKAP8L, CSPP1, RP11-567O18.1, RP11-160N1.11,
SPDYE10, SPPL2B, BAHCC1, AGAP5, RP11-616K22.1, MIB2, USP36, NSRP1P1, ANKRD11, RPL21P32, HEXD, AKAP9, CEP290, SCAPER, RPL5P4, AC009120.3, GCC2, PRRC2C, CHTF18, CTC-459F4.8, SMARCA4, DUS1L, BRD10, TTLL3, MAPK8IP3,
PNISR, SPDYE1, IFT172, RP11-514P8.6, ZMIZ2, MTND4P24, MICAL1, AGAP4, SEMA6C, ATN1, NPIPB5, RP5-867C24.1, STAT6, FAM156B, RFNG, RP11-195B21.3, OBSCN, DYNC2I1, GLI4, CDCA4P4, ANKRD36, CTD-2583A14.11, ANKRD18CP, CLASRP, GOLGB1,
GGA1, SAPCD1, RP11-274B21.3, SYMPK, THBS3, RERGL, NPIPA7, SAP25, SYCP2, CCDC191, ZNF692, IDUA, WASH7P, RPL23AP32, RP11-589C21.2, PKD1P6, ANO8, MCOLN1, AHI1, CPT1B, RP11-253I19.4, SPDYE3, TEPSIN, SRRM1, GPSM1,
ASPSCR1, ZC3H13, PI4KAP1, KMT2E, ETV6, HIP1R, BDP1, CCDC40, MAST2, LCAT, EGFL8, NFIC, CNKSR1, RTEL1-TNFRSF6B, ZMAT1, ACAP3, DMPK, TUBGCP6, RP11-231C14.4, SPDYE5, MYO1F, TLR9, FAHD2CP, PNPLA7, GAA,
ZNF577, NEMF, PLA2G4B, DENND6B, WASH2P, SLC25A29, RAB11B, CWF19L2, MEGF6, RP11-384K6.6, TMEM63A, PA2G4P4, STK36, TNRC6C, SNAPC4, RRP7BP, UPF3A, SHFL, NISCH, AGER, PRR22, CRACR2B, TNK2, LRRC75B, AC004824.1,
AC004824.2, MTCO1P12, BICRA, MTATP6P1, RPL9P29, FAM133CP, CRELD1, FBXO46, PPP2R5B, LRRFIP1P1, APBB3, RBM25, KRABD3, KIFC2, LMF1, UPF3AP3, PPP1R12C, MAU2, TMEM175, USP42, TYK2, MTND5P11, C1orf159, AC004980.10, IKBKB,
HEY2, ZBTB48, SZT2, PNKP, RPS15AP10, MIER2, TMEM86B, SPDYE11, YJEFN3, AC093162.3, DHX34, ZNF292, SIX5, CARD14, ANKS3, RP1-308E4.1, IL17RC, ATRX, MYO9B, SPDYE16, TECPR1, AC026348.1, EP400P1, ADCK5, UBALD1,
INTS3, CICP14, RP11-1212A22.4, FBRSL1, CRIPAK, LZTS2, FOXP4, ZNF358, TSC2, SLC27A1, NPIPA1, NRBP2, KRT8P39, CEP164, GPATCH8, HGSNAT, KMT2B, ZNF653, MYL5, ARHGAP33, MAPK15, COL27A1, PIP5K1C, MT-ND4L, SPDYE9,
TBC1D17, DOCK3, IGSF9, AC131263.1, CCDC66, PILRB, ZNF862, CLCN7, MED12, MCRIP1, DTX3, KLF17P1, ZC3H3, DGAT1, ZNF266, PICK1, MYO15B, EHMT2, MZF1, NCOR1, TAF1C, TNFRSF14, MGRN1, ECHDC2, SLC38A10,
MFAP1P1, KLF3P1, SLTM, AHDC1, TMEM259, MLXIP, PIDD1, WDR90, SLC38A7, PROSER3, STAG3L3, LZTR1, PRR36, NCOR2, ERICH1, RBM41, PLA2G6, PLXNB1, WASH3P, AGAP9, ANKRD20A1, ZSCAN18, HSF4, PRSS53, ZNF609

Transcription factor: ZNF827 (zinc finger protein 827)
